Gene list: rostral secondary prosencephalon
Species: Mus musculus (genes given as human orthologs)
Database: Harmonizome dataset Allen Brain Atlas Adult Mouse Brain Tissue Gene Expression Profiles
Set type: tissue
Association: gene-tissue associations by differential expression of gene across tissues
Measurement: gene expression by in situ hybridization

High expression (273):
AGRP, FZD5, RNF138, COQ8B, TP53RK, ZSCAN10, CUL7, NR5A1, RPN2, AVP, GHRHR, ADAMTS1, DNAJC11, PARP8, MRGPRX2, LRRC45, SDC4, TUBG2, AIMP2, EXOSC7, RPS25, GOLGA5, IFIT1B, DDX39B, ERP29,
SYTL4, GPR35, ZBTB14, GPATCH2, ESYT3, LRRC40, SSH3, PCSK1N, AMACR, SSBP4, GPC3, KRT8, LTF, DDX19B, SET, RPS21, SPATA9, KANSL1, PLSCR1, CBX5, OXT, CAMSAP1, RIPK3, ASB4, C2orf68,
TXNDC11, CLDN22, NEU3, ESR1, FEZF1, ZNF8, RESP18, SLC25A32, DERL2, MANSC1, PDIK1L, OTP, CAV3, TNRC6A, PGR, RNPC3, ARHGAP36, RPS7, P3H3, GSTP1, HNRNPD, VMA22, CCT6B, HAUS4, MKLN1,
CWC15, MAJIN, HOOK3, TMEM209, AFF4, CCN4, RABL2A, TXNDC5, MAEL, IL17B, USP11, S100PBP, BRD3, HOXD10, ARL6, THBS1, TMEM176A, CYP26A1, SLC15A2, CFAP418, HEATR1, GAL, PEG10, STARD3NL, MGAT1,
AGPAT5, CAAP1, SCARA5, MIOX, CPA1, DDX55, CD8B, AP4M1, PARP9, RNF139, ILF3, MESD, ENO4, G6PC1, LSM14A, TCEA2, IL4, N4BP2L1, CLN3, GABRQ, DCXR, NGB, CSPG5, COL6A2, EFNA5,
POMC, LZTFL1, EIF3I, SLC5A11, CLCC1, CD200, CAMP, DCPH1, ITIH3, UFSP1, DNASE2, CFD, VIL1, TRH, PBX1, MLC1, ACP2, FRMPD2, GNB2, SFT2D2, NTS, F3, CNPY4, APPBP2, ACCS,
NXF1, CIAO3, EPYC, TMEM190, WASHC4, TP53BP1, UHRF1, FMO1, LY86, TMEM161B, TLR6, CD86, ERN1, RPS12, SPINT2, MORN1, ISLR, BCL2L10, HEMGN, CMTR1, RFC4, HYAL1, CELSR3, RBBP6, RPL19,
LANCL1, RHBDD2, NIPSNAP3A, BMP15, CCNB1, RPN1, MTMR10, ANXA13, MBL2, PDZRN4, TFCP2, MED7, SYNGR3, RPS26, SPINK1, MPG, MCM4, PRKD3, MAGEL2, DPM3, P3H4, EAF2, SELL, MFAP2, MPO,
LOX, CASTOR1, CDKN2C, GPX3, TOM1, PRPSAP1, NDN, HESX1, STAT5B, FCGR2A, NT5DC2, RPS15, VPS11, CDK20, BEX1, APOBEC3B, CD320, RPL5, SVBP, INSL5, SECTM1, IFRD2, DPEP1, CTSS, RANGAP1,
VAT1, NUP58, GTF2H1, FBXO8, FAM53A, CHD4, XXYLT1, TAPBPL, DCBLD1, MEST, EPM2AIP1, SLIT2, DNAH1, COG2, NIT2, KDF1, GTF2I, RAB27B, RNPS1, ISL1, MYG1, VTI1B, UMOD, BSPRY, LMBR1,
PODXL2, MYL12B, ERP44, PCDHB2, PACRGL, BUB3, PIERCE2, NUPR1, TARS1, RFTN1, ANAPC4, FBXO10, RAD51AP1, PSMG2, PKD1L1, AHCY, RALGPS2, NATD1, CD99L2, CXCL13, MKNK1, FBXL4, ORMDL3

Low expression (394):
CASP16P, IRAG2, UPK1A, ARL14EP, WDR64, OTOP2, TAF1B, TBX20, PLCXD3, MKKS, KRT16, NDC80, FCER1A, ABHD17A, BMP1, SLC75A1, OSGEPL1, SCRN3, GGPS1, HAAO, TMEM170A, SLC25A40, FUT2, LRIG2, JAK1,
SHMT2, KLF8, IL12A, AHDC1, GRPEL2, ZFP90, HNRNPR, SLC37A2, ZNF212, NMRK2, SEPHS1, RAPGEF2, GRIN2A, PSMD5, TFF3, CASP14, GMPPB, COQ6, QTMAN, DMXL1, IPO11, HILPDA, RMDN3, EEF1AKMT1, GLT1D1,
ZNF382, ZNF175, PIH1D1, LDAF1, STEEP1, PTK7, ZNF326, MNAT1, ABO, PDS5A, NRN1L, TMEM256, KRT36, MARK1, RIMS1, SYT12, RABEP1, FYTTD1, SYCP3, CDH17, TPRG1, GRAMD1B, XRCC3, GEMIN6, RWDD1,
TEX30, ACBD5, EGLN3, CYTH3, HDDC2, ZFC3H1, OCA2, STARD3, NIT1, PLS1, PRCP, GSPT1, FEN1, COG6, ANKS1A, CEP43, PPM1H, STRBP, ASAH2, SIN3A, PCDHA13, HCFC1R1, INTS2, QRSL1, NAPG,
CHLSN, ACTR6, ZFAND4, VAX2, PPP2R1B, CHCT1, TERF2, CDC37, NPAT, COQ10A, PEDS1, DGKE, ZFP2, PDSS2, UGT1A6, CRYGB, TRIM23, AGPS, EBAG9, CA1, PAXBP1, GNG13, BUD13, GUCY1A2, HDAC9,
HAS3, MBTPS2, PTCHD3, PATJ, RNASE11, CRISP1, ZSWIM7, CEL, CD207, DCAF6, ZFP62, CENPP, POLR2J, MED24, CNOT11, FBXL15, CRTAM, FAM91A1, RALGPS1, PPP2R2A, ATG9A, PNLIPRP1, UBXN2B, PDHX, GGA3,
NUP210L, DDX10, LARP4, ZNF665, AMBP, FBXO34, TSPYL5, RB1CC1, CPEB3, AGTPBP1, POLG, PRSS21, ABCC8, NECAB3, NCBP1, CPEB1, MED20, CCDC175, NCAPD3, PDZD7, SUDS3, KIAA1217, MECR, RAB11FIP5, SMAD1,
PORCN, C11orf87, VCPIP1, NKIRAS1, IFFO1, UCP3, AKR1C3, MICU3, FOXA3, HDX, INSC, IGF1R, ZMAT3, PAPLN, ARHGAP42, ESRRB, MRPL3, INHBB, UBE2E1, PTPN20, BMS1, IPO7, TMEM216, MUC5B, MON1A,
VIPR1, UNC93A, OGFRL1, GNAL, KRT32, RUVBL1, SAMM50, SCN8A, TSEN15, KHDC4, ORC2, HEXA, PAIP1, POLR1C, KIF26A, HECTD1, MAPK8, FBXO7, ADCY4, GNA14, NUP85, PTPN21, NCAPG, CCDC85B, SLC22A14,
MFAP3L, TBC1D9, SYNDIG1L, LPCAT4, ZNF394, ACVR1, SKP2, NAALADL2, POLE4, HOXD1, UGCG, DOK5, SYCE2, TIMM10, MRPL49, BDP1, PCDHB8, NLN, COMMD9, MMP23B, ST6GALNAC2, SAE1, CLTC, PRRT3, MSL2,
NPLOC4, TRIM8, TRIM37, TMTC3, COX20, RAB3IP, GTPBP1, ENO1, LIPF, KLHL38, KMT5A, CELSR2, TECPR2, LRRFIP1, INPP5E, ATP5MG, SLCO5A1, SPEG, INSYN1, IFI16, NSMCE2, NAA50, ATG4C, PRPF39, ZNF585A,
WARS1, GID4, GPR12, LATS2, KYAT3, STRIP2, YTHDC2, SCUBE1, ZDHHC24, ZKSCAN3, EIF3J, MRS2, KLRG1, ABCB8, DHH, FRRS1L, MLLT6, PIGO, PURB, SHC4, FARSA, PRDM2, ZC3H7B, RNF216, IL22RA1,
ADGRG4, TAMM41, SCFD1, CSNK1G3, VPS13A, TFF1, DIXDC1, FBXO42, TRAK1, FBXO27, EPC1, PARG, DIO1, OR4D5, DOCK8, KPNA2, DHX37, PUS3, SEC23A, RHOT1, NR3C2, TRIM14, RAD51C, DDX1, ASAP1,
MGAT3, PSPN, LBR, TLK1, TDP2, IKBKG, RBMX, AP3S2, POU3F4, ING3, KRT77, PPIG, TMPRSS15, PGGHG, RAB11A, IMPA1, TAS2R31, APBB2, GPR158, BAG5, PGK2, PGS1, BNIP1, CCDC66, SLX4IP,
ILRUN, NEK1, MTMR1, SLC25A37, STAP1, PDCD10, GBP3, PI15, STAT2, CHM, SPATC1L, VWA5B1, PARP1, EHD3, CBL, CAMK1D, PIN1, GRB14, ATXN7L3, KCNQ2, CCDC88A, ACSL4, TMBIM4, GLS2, RLF,
CRYBB3, ZNF18, SH3GL1, MSH5, PRORP, WDR89, PYGO2, ABCG1, ACER2, PAQR9, LOC100505767, MOB4, SGF29, TRIM65, RIOX1, GLT8D2, RCOR1, ZBTB42, NUDT5
